# motile cilium

Organism: Homo sapiens
Source: Harmonizome dataset GO Cellular Component Annotations 2023
Set type: cellular component
Association: gene-cellular component associations from curated gene annotations
Measurement: association by literature curation

A cilium which has a variable arrangement of axonemal microtubules, contains molecular motors, and beats with a characteristic whip-like pattern that promotes cell motility or transport of fluids and other cells across a cell surface. Motile cilia are typically found in multiple copies on epithelial cells that line the lumenal ducts of various tissues. Motile cilia may also function as sensory organelles. (Gene Ontology, GO_0031514)

Genes (74):
- IFT88 (intraflagellar transport 88)
- DRC4 (dynein regulatory complex subunit 4)
- DNAH2 (dynein axonemal heavy chain 2)
- PKD2 (polycystin 2, transient receptor potential cation channel)
- CATSPERG (catsper channel auxiliary subunit gamma)
- DNAH17 (dynein axonemal heavy chain 17)
- DYNC2LI1 (dynein cytoplasmic 2 light intermediate chain 1)
- DRC9 (dynein regulatory complex subunit 9)
- ARL13B (ARF like GTPase 13B)
- DAAM1 (dishevelled associated activator of morphogenesis 1)
- TAS2R43 (taste 2 receptor member 43)
- SPA17 (sperm autoantigenic protein 17)
- DNAI4 (dynein axonemal intermediate chain 4)
- MNS1 (meiosis specific nuclear structural 1)
- ENKUR (enkurin, TRPC channel interacting protein)
- BBS2 (Bardet-Biedl syndrome 2)
- BBS4 (Bardet-Biedl syndrome 4)
- SPEF1 (sperm flagellar and cilia associated 1)
- ROPN1L (rhophilin associated tail protein 1 like)
- IFT27 (intraflagellar transport 27)
- IFT74 (intraflagellar transport 74)
- CEP20 (centrosomal protein 20)
- DNAAF5 (dynein axonemal assembly factor 5)
- IFT81 (intraflagellar transport 81)
- SCNN1A (sodium channel epithelial 1 subunit alpha)
- CFAP20 (cilia and flagella associated protein 20)
- CFAP100 (cilia and flagella associated protein 100)
- SORD (sorbitol dehydrogenase)
- CFAP161 (cilia and flagella associated protein 161)
- ROPN1 (rhophilin associated tail protein 1)
- CFAP206 (cilia and flagella associated protein 206)
- DNALI1 (dynein axonemal light intermediate chain 1)
- CFAP251 (cilia and flagella associated protein 251)
- DNAH11 (dynein axonemal heavy chain 11)
- ODAD4 (outer dynein arm docking complex subunit 4)
- DNAH9 (dynein axonemal heavy chain 9)
- CFAP70 (cilia and flagella associated protein 70)
- IFT46 (intraflagellar transport 46)
- CFAP52 (cilia and flagella associated protein 52)
- WDR19 (WD repeat domain 19)
- PKD1 (polycystin 1, transient receptor potential channel interacting)
- AKAP4 (A-kinase anchoring protein 4)
- ANXA1 (annexin A1)
- ROPN1B (rhophilin associated tail protein 1B)
- OFD1 (OFD1 centriole and centriolar satellite protein)
- CFAP61 (cilia and flagella associated protein 61)
- PAFAH1B1 (platelet activating factor acetylhydrolase 1b regulatory subunit 1)
- HAVCR1 (hepatitis A virus cellular receptor 1)
- CABS1 (calcium binding protein, spermatid associated 1)
- INTU (inturned planar cell polarity protein)
- IQUB (IQ motif and ubiquitin domain containing)
- DRC7 (dynein regulatory complex subunit 7)
- TSSK1B (testis specific serine kinase 1B)
- AK8 (adenylate kinase 8)
- CFAP221 (cilia and flagella associated protein 221)
- CABYR (calcium binding tyrosine phosphorylation regulated)
- DNAH5 (dynein axonemal heavy chain 5)
- RSPH9 (radial spoke head component 9)
- CFAP91 (cilia and flagella associated protein 91)
- OXCT2 (3-oxoacid CoA-transferase 2)
- CFAP73 (cilia and flagella associated protein 73)
- DYNC2H1 (dynein cytoplasmic 2 heavy chain 1)
- TSGA10 (testis specific 10)
- CFAP45 (cilia and flagella associated protein 45)
- RSPH4A (radial spoke head component 4A)
- ADCY10 (adenylate cyclase 10)
- NPHP1 (nephrocystin 1)
- CAMSAP3 (calmodulin regulated spectrin associated protein family member 3)
- CFAP300 (cilia and flagella associated protein 300)
- MKKS (MKKS centrosomal shuttling protein)
- IFT52 (intraflagellar transport 52)
- DNAJB13 (DnaJ heat shock protein family (Hsp40) member B13)
- SAXO1 (stabilizer of axonemal microtubules 1)
- RSPH1 (radial spoke head component 1)

Link: http://amigo.geneontology.org/amigo/term/GO:0031514
